# Necrotizing Fasciitis

Organism: Homo sapiens
Source: Harmonizome dataset DisGeNET Gene-Disease Associations
Set type: disease
Association: gene-disease associations curated from genetic association studies
Measurement: genetic association by data aggregation from genome-wide association and other genetic association studies

Genes (23):
- AAK1 (AP2 associated kinase 1)
- ALB (albumin)
- C4BPA (complement component 4 binding protein alpha)
- C4BPB (complement component 4 binding protein beta)
- CD46 (CD46 molecule)
- CRP (C-reactive protein)
- CXCL8 (C-X-C motif chemokine ligand 8)
- FOXP3 (forkhead box P3)
- GALNS (galactosamine (N-acetyl)-6-sulfatase)
- GAST (gastrin)
- GNAO1 (G protein subunit alpha o1)
- HAMP (hepcidin antimicrobial peptide)
- HLA-DQB1 (major histocompatibility complex, class II, DQ beta 1)
- HLA-DQB2 (major histocompatibility complex, class II, DQ beta 2)
- HLA-DRB1 (major histocompatibility complex, class II, DR beta 1)
- HMGCR (3-hydroxy-3-methylglutaryl-CoA reductase)
- LRRC32 (leucine rich repeat containing 32)
- MYOM2 (myomesin 2)
- PAGR1 (PAXIP1 associated glutamate rich protein 1)
- RAB3IL1 (RAB3A interacting protein like 1)
- RBM45 (RNA binding motif protein 45)
- RECK (reversion inducing cysteine rich protein with kazal motifs)
- SLC9A6 (solute carrier family 9 member A6)

Link: https://www.disgenet.org/browser/0/1/0/C0238124
